Ibandronate Action Pathway
Rattus norvegicus, SMPDB, Enrichment Map gene sets

Identifier: SMP0000079
Note: members projected from human orthologs

Genes (19):
- Acat2 (acetyl-CoA acetyltransferase 2)
- Cyp51 (cytochrome P450, family 51)
- Dhcr24 (24-dehydrocholesterol reductase)
- Ebp (EBP, cholestenol delta-isomerase)
- Fdft1 (farnesyl diphosphate farnesyl transferase 1)
- Fdps (farnesyl diphosphate synthase)
- Ggps1 (geranylgeranyl diphosphate synthase 1)
- Hmgcr (3-hydroxy-3-methylglutaryl-CoA reductase)
- Hsd17b7 (hydroxysteroid (17-beta) dehydrogenase 7)
- Idi1 (isopentenyl-diphosphate delta isomerase 1)
- Lipa (lipase A, lysosomal acid type)
- Lss (lanosterol synthase)
- Msmo1 (methylsterol monooxygenase 1)
- Mvd (mevalonate diphosphate decarboxylase)
- Pmvk (phosphomevalonate kinase)
- Sc5d (sterol-C5-desaturase)
- Soat1 (sterol O-acyltransferase 1)
- Sqle (squalene epoxidase)
- Tm7sf2 (transmembrane 7 superfamily member 2)
